# regulation of cytokinetic process

Organism: Aspergillus nidulans FGSC A4
Source: Gene Ontology annotations
Aspect: biological process
Evidence codes: IEA electronic annotation

Any process that modulates the frequency, rate or extent of a cytokinetic process.

Genes annotated directly (1):
- cdcA (phosphoprotein phosphatase CDC14): involved in, IEA

Further genes annotated to more specific terms (10):
ANIA_06288, ANIA_07077, bimG, ANIA_07206, ANIA_08751, rhoC, kin1, ANIA_05822, ANIA_10442, ANIA_00113

Identifier: GO:0032954
Parent terms: is a regulation of cell cycle process
Regulates: regulates cytokinetic process
Child terms with annotated genes: regulation of actomyosin contractile ring contraction (5); regulation of cell septum assembly (6); regulation of mitotic cytokinetic process (6); regulation of cytokinesis, actomyosin contractile ring assembly (4)
